Organism: Homo sapiens
Source: DISEASES (Jensen lab), experiments channel; confidence from 1 to 5

Genes annotated directly (2):
- NRP2 (neuropilin 2): confidence 1, TIGA
- PARD3B (par-3 family cell polarity regulator beta): confidence 1, TIGA

Genes annotated directly: confidence 2, TIGA (7):
- ATP6V1G2 (ATPase H+ transporting V1 subunit G2)
- HLA-B (major histocompatibility complex, class I, B)
- DDX39B (DExD-box helicase 39B)
- MICB (MHC class I polypeptide-related sequence B)
- MCCD1 (mitochondrial coiled-coil domain 1)
- LTA (lymphotoxin alpha)
- NFKBIL1 (NFKB inhibitor like 1)

Term: acquired immunodeficiency syndrome
A Human immunodeficiency virus infectious disease that results in reduction in the numbers of CD4-bearing helper T cells below 200 per microliter of blood or 14% of all lymphocytes thereby rendering the subject highly vulnerable to life-threatening infections and cancers, has material basis in Human immunodeficiency virus 1 (Lentivirus humimdef1) or Human immunodeficiency virus 2 (Lentivirus humimdef2), which are transmitted by sexual contact, transmitted by transfer of blood, semen, vaginal fluid, pre-ejaculate, or breast milk, transmitted by congenital method, and transmitted by contaminated needles. Opportunistic infections are common in people with AIDS.
Identifier: DOID:635
Synonyms: acquired immune deficiency; Acquired Immune Deficiency Syndrome; Acquired Immuno Deficiency Syndrome; Acquired Immunodeficiency Syndromes; acquired immuno-deficiency syndromes; acquired immunologic deficiency syndrome
Parent terms: is a human immunodeficiency virus infectious disease; is a Slow Virus Diseases
